amino-acid betaine metabolic process
Homo sapiens, Gene Ontology annotations

The chemical reactions and pathways involving any betaine, the N-trimethyl derivative of an amino acid.

Identifier: GO:0006577
Synonyms: betaine metabolic process; betaine metabolism
Parent terms: is a modified amino acid metabolic process
Child terms with annotated genes: amino-acid betaine biosynthetic process (6); amino-acid betaine catabolic process (3); carnitine metabolic process (14)
Aspect: biological process
Evidence codes: IDA direct assay

Genes annotated directly (1):
- BHMT (betaine--homocysteine S-methyltransferase): involved in, IDA PMID:18230605

Shown not to apply (1):
- BHMT2 (betaine--homocysteine S-methyltransferase 2): involved in, IDA PMID:18230605

Further genes annotated to more specific terms (15):
TMLHE, ACADL, SLC25A45, CPT1B, CROT, DMGDH, CRAT, POR, BBOX1, CPT2, ACADM, CPT1A, SHMT1, CPT1C, ALDH9A1
